T62-Spleen Male 4W
Rattus norvegicus, Enrichr library MoTrPAC 2023

Set type: genes responding to endurance training in rat tissues
Resource: https://motrpac-data.org/

Up-regulated or higher (6):
AABR07051563.1, Eno2, Lrrc8c, Fam131a, Pdcd1, Zfp84
